# autosomal recessive spinocerebellar ataxia 10

Organism: Danio rerio
Source: Alliance of Genome Resources disease annotations
Evidence codes: IEA electronic annotation

An autosomal recessive cerebellar ataxia that is characterized by ataxia, dysarthria, nystagmus and marked cerebellar atrophy, has material basis in mutation in the ANO10 gene.

Associated genes (2):
- ano10a (anoctamin 10a): implicated via orthology, IEA based on ANO10 (Hsa)
- ano10b (anoctamin 10b): implicated via orthology, IEA based on ANO10 (Hsa)

Identifier: DOID:0050999
Synonyms: SCAR10
Parent terms: is a autosomal recessive cerebellar ataxia
